Organism: Homo sapiens
Source: miEAA, NPInter mature

microRNAs (11):
hsa-miR-144-3p, hsa-miR-185-3p, hsa-miR-186-3p, hsa-miR-216a-3p, hsa-miR-361-3p, hsa-miR-409-5p, hsa-miR-425-5p, hsa-miR-551a, hsa-miR-551b-5p, hsa-miR-758-3p, hsa-miR-876-5p

microRNA set: AC006160.8
